Organism: Homo sapiens
Source: Gene Ontology annotations
Aspect: molecular function
Evidence codes: IDA direct assay; IEA electronic annotation

Genes annotated directly (1):
- ALDH3A2: enables, IDA PMID:18035827; IDA PMID:25047030; IEA

Genes annotated directly: enables, IEA (4):
ADH5 ALDH3B1 ALDH3B2 ADH4

GO term: long-chain fatty aldehyde dehydrogenase (NAD+) activity
Catalysis of the reaction: a long-chain fatty aldehyde + H2O + NAD+ = a long-chain fatty acid + 2 H+ + NADH.
Identifier: GO:0050061
Synonyms: long-chain-aldehyde dehydrogenase activity
Parent terms: is a fatty aldehyde dehydrogenase (NAD+) activity
